Organism: Homo sapiens
Source: miEAA, NPInter mature

microRNAs (12):
- hsa-miR-34a-3p
- hsa-miR-3166
- hsa-miR-545-3p
- hsa-miR-576-3p
- hsa-miR-455-3p
- hsa-miR-4291
- hsa-miR-663b
- hsa-miR-26a-1-3p
- hsa-miR-194-3p
- hsa-miR-26a-2-3p
- hsa-miR-922
- hsa-miR-29b-2-5p

microRNA set: FAM50B
